Organism: Caenorhabditis elegans
Source: WormEnrichr library GO Biological Process GeneRIF Predicted zscore
Set type: genes predicted for the term from their co-expression with genes already linked to it

Genes (200):
aap-1, aka-1, alg-5, ani-1, ani-2, aph-1, apr-1, ari-1.4, arle-14, B0205.9, bath-30, bath-42, brc-1, brf-1, C06A5.3, C08F8.3, C08H9.16, C49F5.6, C50B6.3, C50E3.12, C50F2.2, ccep-97, cdc-25.1, cdk-1, cdt-2,
cec-3, ced-4, cic-1, citk-2, com-1, csb-1, ctf-4, cyk-4, D1044.6, daf-18, dcap-2, deps-1, dnj-5, dnsn-1, drsh-1, dsb-2, dscc-1, dut-1, dvc-1, edc-3, efl-1, ergo-1, eri-1, eri-9, exo-1,
F09G2.8, F11A10.5, F12F6.1, F23D12.2, F26A1.1, F26F4.5, F26G1.1, F26G5.1, F30F8.1, F43H9.3, F46B6.5, F48A11.4, F57C9.4, fan-1, fsn-1, gck-2, gei-14, gei-6, gld-3, glp-1, gls-1, gon-14, gon-4, H04D03.2, hcp-6,
hira-1, hsr-9, icp-1, ifet-1, ints-9, inx-14, inx-7, isw-1, jhdm-1, K08F9.4, K09E3.7, klp-19, lag-1, let-49, lex-1, lin-53, lin-54, lipt-1, lotr-1, lsd-1, lsy-12, mbtr-1, mcm-3, mcm-7, meg-2,
meg-3, mes-1, mes-4, mex-5, mex-6, mig-32, mip-2, mre-11, mys-1, nasp-2, ndc-80, nfi-1, nfyc-1, noca-1, nop-1, npp-10, npp-2, orc-1, orc-4, panl-3, pash-1, patr-1, paxt-1, pcaf-1, pgap-1,
picc-1, pig-1, pign-1, plk-1, pold-1, prp-18, puf-6, pup-2, R09F10.3, rae-1, rbbp-5, rcor-1, rde-10, rfc-3, rif-1.1, rmh-1, rnr-1, rpb-3, rsa-2, scc-1, secs-1, set-14, set-21, set-3, sgo-1,
sin-3, smc-6, sna-2, snpc-4, spd-2, spn-4, srgp-1, sun-1, sup-17, sur-2, sws-1, swsn-7, swsn-9, T05F1.2, T10B11.8, T10E9.2, T11G6.5, T13F2.6, T24D1.2, tag-266, tbg-1, tbp-1, tcab-1, tdpt-1, trcs-1,
trcs-2, trul-1, tsp-12, ulp-1, ulp-2, use-1, usp-46, vps-39, W03C9.2, W06B4.1, wago-1, wapl-1, wdr-5.3, wee-1.3, Y119C1A.1, Y24F12A.1, Y50D4C.6, Y57A10A.8, zen-4, zif-1, zipt-11, ztf-1, ztf-18, ztf-3, ztf-8

Set: negative regulation of cell proliferation (GO:0008285)
